Alzheimer's disease 4
Mus musculus, Alliance of Genome Resources disease annotations

An Alzheimer's disease that has material basis in a mutation in the presenilin-2 gene (PSEN2) on chromosome 1q42.

Identifier: DOID:0110040
Synonyms: AD4; Alzheimer's disease 4, early onset; Alzheimer's disease type 4; Alzheimer disease 4; Alzheimer disease, familial, 4; Alzheimer disease, familial4
Parent terms: is a autosomal dominant disease; is a Alzheimer's disease
Evidence codes: IEA electronic annotation

Associated genes (2):
- App (amyloid beta precursor protein): implicated via orthology, IEA based on APP (Hsa)
- Psen2 (presenilin 2): implicated via orthology, IEA based on PSEN2 (Hsa)
